# PMC7592539-12885 2020 7456 MOESM4 ESM.xlsx-Sup TableS3 LMS Del Genes Conf-19Q13 43 TP63

Organism: Homo sapiens
Source: Enrichr library Rummagene transcription factors
Set type: gene sets mined from supplementary tables of open-access papers
Resource: https://rummagene.com/

Genes (940):
FCHO1, PSMC4, LSR, SMG9, GAPDHS, WTIP, ZNF444, TNPO2, SULT2B1, CALM3, EGLN2, ALDH16A1, MVB12A, SYNGR4, AURKC, UBL5, MYO9B, NUDT19, HAS1, ZNF536, TSHZ3, OCEL1, LILRA6, DMPK, TRPM4,
ZNF428, ATP1A3, TDRD12, RFPL3, GYS1, DHX34, HAMP, OR7A2P, SYT3, IL4I1, TYROBP, TSSK6, PINLYP, ZNF735, MEF2B, ZNF726, LTBP4, ZNF418, CEBPG, ZNF728, ZNF260, SUGP1, TMED1, TGFB1, PRRG2,
DMKN, RABAC1, KIR2DS4, FUT2BP, ZNF574, ZNF628, LRRC25, PAFAH1B3, HNRNPUL1, LRFN3, SYMPK, ZFP28, ATP13A1, CGB3, ZNF8, NLRP12, FPR3, TSLIG3C, PNKP, KLK12, DNM2, RFPL4AL1, BCL2L12, ZNF708, CEACAM16,
HPN, ZNF284, HRC, DMAC2, MAP1S, HSPBP1, SIGLEC16, RUVBL2, SLC1A5, CCDC97, BORCS8-MEF2B, CYP2A13, LPAR2, KIR3DP1, UBE2S, ERICH4, FBL, SIGLEC6, OR1M1, GADD45GIP1, ZSCAN5DP, NAT14, NANOS3, U2AF2, NPAS1,
ZNF718, PPP1R13L, ELOF1, UQCRFS1, CEACAM4, SAMD1, APOC4, NCCRP1, ARHGAP35, PAK4, ZNF473, MED25, RLN3, HOMER3, HIPK4, RTBDN, MAP3K10, ZSCAN5A, ERF, CGB7, KIR2DS1, FKBP8, ZNF709, RASGRP4, SLC44A2,
COL5A3, KCNJ14, BRD4, FCGRT, PLVAP, BBC3, DHPS, SLC6A16, TIMM50, RAVER1, SIGLEC14, STRN4, DBP, SYDE1, ZNF566, SLC35E1, COMP, LENG8, FKRP, KLK5, YJU2B, CLIP3, KLK4, IL27RA, VN1R3,
ECSIT, FUT2, ARHGAP33, B3GNT3, PTGIR, ZNF446, ICAM5, NLRP4, NDUFB7, ACP5, BLOC1S3, LIN37, AP1M1, U2AF1L4, LILRB1, NFKBID, MAU2, NLRP5, ZNF235, RPL18, ZNF324B, WDR87, OR7A17, CRTC1, PSG6,
LENG9, CCDC8, OR7G3, ARHGEF1, ADGRE2, NDUFA13, KEAP1, CALR, ZNF317, MIA, SBSN, MAST1, ZNF324, SIGLECL1, IRF2BP1, TSEN34, BAX, PRDX2, ZNF160, COQ8B, ZNF419, RAB4B, BLVRB, KIR2DS5, TMEM221,
RAB3D, LGI4, DACT3, ZNF266, CABP5, ZNF471, PLPPR2, SPC24, CRX, TECR, DPY19L3, ZNF722, KRI1, IL12RB1, PTGER1, TSKS, DNMT1, PPAN, KMT5C, SIGLEC10, RAD23A, SIRT2, NCAN, KLK14, NPHS1,
TRAPPC6A, AKAP8, ZNF569, KXD1, MAG, BCAM, LRFN1, CACNG7, SIGLEC1, ZNF45, CYP2S1, INSL3, NTN5, OR7C1, CACNG8, SELENOV, COX6B2, ZNF595, PLEKHA4, EPS8L1, KCNC3, ANGPTL6, ATF5, GP6, BRSK1,
LRP3, OR10H2, KRABD5, CARM1, FIZ1, PIK3R2, FBXO46, ETV2, BSPH1, OVOL3, LENG1, ZNF490, B3GNT8, SERTAD1, HAPLN4, PLAUR, LILRB2, CAPN12, DEDD2, CGB5, RTN2, PIH1D1, ZNF583, MEIS3P1, CBLC,
POU2F2, RHPN2P1, ZNF329, KANK2, PSG8, IZUMO1, BORCS8, ZSCAN5B, KDELR1, ZNF382, CRLF1, POP4, MZF1, MRPL4, C5AR2, SLC27A5, SYCN, NCR1, CCDC159, FXYD7, KLK7, CEP89, PPP1R15A, TBC1D17, QTRT1,
LSM4, PLEKHG2, KLK11, ICAM1, NECTIN2, FPR1, RGL3, AKT1S1, FFAR1, PTOV1, ZNF865, UPK1A, CYTH2, LIG1, CEACAM19, UBA52, PEG3, KIR2DL5B, CGB8, SHANK1, TRIM28, KLK8, VSIG10L, EID2B, LGALS7B,
GRAMD1A, CNFN, TBCB, CERS1, GCDH, KIRREL2, FARSA, ELL, ZNF780B, BABAM1, CNN1, TMEM145, ISYNA1, NTF4, CYP4F3, HACL2, IL11, FUT1, UBA2, ZNF607, RYR1, NOTCH3, ZNF99, ZNF121, ODAD1,
TMEM38A, AXL, PPP1R12C, EPOR, CEBPA, ZNF585B, POLR1G, EIF3G, NUCB1, FAAP24, HAUS5, CASP14, USE1, OR10H4, ARRDC2, PAF1, SBK3, SIGLEC24P, PRODH2, ZNF90, ANKRD27, ZNF493, CTU1, ZFP14, ZNF146,
ZNF112, KASH5, CCDC106, CEACAM7, PPP1R37, ZNF579, LRRC4B, DNASE2, DDX49, COX6B1, ZNF780A, SULT2A1, PODNL1, NIBAN3, NKG7, CD33, AP2A1, SUGP2, ATG4D, PLD3, EML2, ZNF124, TMEM86B, VASP, EHD2,
WDR83OS, MARK4, PTPRH, MRPL34, NLRP2, CPT1C, ZNF562, GET3, JUNB, MPV17L2, KLF2, NWD1, MEIS3, ADGRE5, OR7E24, S1PR5, CLEC11A, RPS16, ZNF524, SHFL, CYP2F2P, PPP5C, ZSCAN4, SAMD4B, FDX2,
EIF3K, TNNI3, RPS11, CHERP, CLDND2, DNAJB1, IGFL3, SYT5, ILF3, PALM3, ZNF606, SPACA4, JAK3, TRMT1, KCTD15, SNRPD2, TYK2, CATSPERG, POLR2I, ALKBH6, FOXA3, KIR3DL3, PRMT1, ANKLE1, GFY,
DMRTC2, DKKL1, ASF1B, CD177, ETFB, PROSER3, SIN3B, ZNF716, NOP53, BICRA, ZNF117, SHISA7, DHDH, HSD17B14, GIPR, RFX1, RGS9BP, CD22, ZNF790, GARRE1, RFXANK, ZNF296, KLK13, SPACA6, SCAF1,
GARIN5B, NAPSA, SPHK2, IRGC, FOSB, ZNF575, WIZ, IGFLR1, CD79A, SLC27A1, BEST2, SWSAP1, ZNF91, PSG4, RPL28, URI1, MYBPC2, APLP1, IFNL2, KCNK6, GRIN2D, CEACAM5, ZFP82, SARS2, APOC2,
MAMSTR, LYPD3, FBXO27, JOSD2, UQCRFS1P1, LGALS7, RASIP1, GDF15, ZNF541, VRK3, MED26, ZNF429, IGFL2, GMIP, ZSCAN22, TMEM147, LYPD4, LMTK3, PPM1N, AKAP8L, PHLDB3, LIPE, ZNF653, PPP6R1, MBOAT7,
MBD3L1, TPM4, PSG7, NOSIP, CDKN2D, ZC3H4, KLHL26, DYRK1B, ZSWIM4, EPS15L1, ZNF585A, HSH2D, IFNL3, NUP62, PRKCSH, KLK9, UPF1, ZNF267, GRWD1, SPIB, CC2D1A, PPFIA3, PRKCG, PNMA8B, ITPKC,
COPE, SMIM7, CILP2, IER2, S1PR2, ZNF773, HNRNPL, LILRA2, CYP2B6, ZNF836, WDR62, CEACAM3, ERCC2, NAPA, TMEM238, ADGRL1, FAM32A, LAIR2, ZNF732, OSCAR, SBK2, SSBP4, OPA3, EXOC3L2, ZNF383,
SYNE4, PGPEP1, NR2C2AP, PRX, GEMIN7, ZNF791, AP2S1, RDH13, ZNF551, JUND, SMIM17, KCNN1, RHPN2, LIM2, CDC42EP5, ZNF136, ZGLP1, MAP4K1, FGF21, HSPB6, FAM187B, SPRED3, ETHE1, RAB8A, USHBP1,
CHST8, WDR83, ZNF557, XRCC1, PGLS, VSTM2B, DDA1, ZNF274, ZNF679, MED29, ZBTB32, ZNF431, ZNF665, RASAL3, EMC10, CYP4F22, PRKACA, RPS9, ZNF507, OR10H1, SACK1E, SNRNP70, CYP4F2, FCGBP, PTH2,
ZNF347, CAPNS1, POLD1, SIX5, YIF1B, KIR2DS2, IGFL4, KIR2DL2, DOCK6, HOOK2, TEX101, CCDC124, TEAD2, GPI, TMEM190, RBM42, A1BG, KLK10, NR1H2, ZNF333, FFAR3, CYP2F1, RRAS, PDE4A, IZUMO2,
SLC7A9, ZNF526, EMP3, TTYH1, RPS5, CEACAM21, ZFP36, ZNF420, ZNF208, REX1BD, FLT3LG, F2RL3, AP1M2, OR2Z1, PNMA8A, PRPF31, VN1R4, OR7C2, PRR12, CALR3, CIB3, SLC8A2, ZBTB45, PPP2R1A, SLC5A5,
ZNF561, LIN7B, FFAR2, SLC7A10, TMC4, SAE1, GARIN5A, ZNF486, LDLR, KIR2DL5A, TARM1, PRR19, KIR2DS3, GGN, RSPH6A, OR1I1, IGLON5, SLC1A6, MAN2B1, KLF1, TMEM160, USP29, CEACAM6, PEPD, CYP2A6,
OR10H3, UNC13A, PSMD8, CCDC61, SHKBP1, ARMC6, KLK15, TULP2, CACNA1A, WDR88, PSG9, PSG1, GPR42, KLK6, ACP4, PKN1, EID2, ZNF580, CGB1, BCAT2, APOE, PSENEN, DPF1, HCST, BRME1,
FBXL12, OR7D4, KIR3DL1, PBX4, TTC9B, MEGF8, ACTL9, COLGALT1, IQCN, KIR2DP1, SERTAD3, GRIK5, MYH14, GALP, NOVA2, FBXW9, ZSCAN18, CNOT3, FBXO17, DAND5, RELB, TRIR, RPL13A, MAST3, SDHAF1,
INAFM1, SCN1B, BCKDHA, LGALS4, NXNL1, ZNF558, SLC17A7, ELAVL3, CLASRP, EPN1, KIR2DL4, SLC25A42, PLA2G4C, ZSWIM9, MEIS3P2, ZNF600, EPHX3, IRF3, BST2, CYP4F12, NANOS2, ZFP30, RINL, KCNA7, GNG8,
ZNF107, MUC16, KLC3, IRGQ, TFPT, FXYD3, PVR, OLFM2, ICAM4, ZNF670, CGB2, OR7A10, ANGPTL8, FXYD1, CHMP2A, KIR3DL2, LAIR1, NDUFA3, PRKD2, TMEM205, ZNF667, ZNF784, CA11, GTPBP3, ZNF878,
RCN3, TMEM59L, GSK3A, SNRPA, CEACAM18, KPTN, NUMBL, MRPS12, FXYD5, NR2F6, HIF3A, CCER2, LILRA1, RDH8, ISOC2, CXCL17, ZNF846, HAUS8, SIGLEC11, TMEM91, ECH1, LILRA4, RFPL2, ZNF880, SSC5D,
YIPF2, LSM14A, LYPD5, ZNF841, C5AR1, GMFG, NFIX, CIC, COX7A1, PPP1R14A, OR10H5, CCNE1, CACNG6, ACTN4, PLEKHF1, CYP4F11, KLK1, CLPTM1, PPAN-P2RY11, ACP7, KIR2DL1, FUZ, ODAD3, USF2, ZNF180,
GPATCH1, IFI30, LILRA3, EXOSC5, SUPT5H, RPS19, YJEFN3, CEACAM20, B9D2, NLRP7, SMARCA4, CEACAM1, IGSF23, ZNF729, KIR3DS1, QPCTL, ABHD8, ANO8, TM6SF2, TIMM29, IFNL1, SIPA1L3, LYL1, NLRP9, ZNF221,
GPR4, ZNF426, CD37, KMT2B, ZIK1, ZNF787, ATP4A, ASPDH, RPL18A, PDCD5, ZNF506, PSG3, ZNF582, TMEM150B, KRTDAP, MRI1, RNASEH2A, DDX39A, TMEM161A, KIR2DL3, DMWD, KCNN4, BCL3, FTL, CCDC9,
LILRB5, DLL3, NKPD1, TNNT1, PDE4C, ZSCAN5C, LILRA5, CKM, MYADM, RFPL4A, FPR2, NACC1, AKT2, VN1R2, CYP2A7, UBE2M, RFPL1, CDC37, APOC1, CADM4, SIGLEC5, DCAF15, GATAD2A, DNAAF3, NFKBIB,
PGLYRP2, TOMM40, MYPOP, SPINT2, TMEM143, SELENOW, SYCE2, SPTBN4, PIN1, PGLYRP1, LHB, GIPC1, ERCC1, RAB3A, PDCD2L

Study: PMC7592539
